GO term: regulation of monocyte chemotaxis
Species: Bos taurus
Database: Gene Ontology annotations
Description: Any process that modulates the frequency, rate, or extent of monocyte chemotaxis.
Identifier: GO:0090025
Parent terms: is a regulation of leukocyte chemotaxis; is a regulation of mononuclear cell migration
Regulates: regulates monocyte chemotaxis
Child terms with annotated genes: positive regulation of monocyte chemotaxis (11); negative regulation of monocyte chemotaxis (2)
Aspect: biological process
Evidence codes: IEA electronic annotation

Genes annotated directly (1):
- LYN (LYN proto-oncogene, Src family tyrosine kinase): involved in, IEA

Further genes annotated to more specific terms (13):
AIF1, CCL5, CCR1, CCR2, CREB3, CX3CR1, CXCL10, CXCL17, DUSP1, LGMN, LOC529196, NBL1, S100A14
